GO term: heart formation
Species: Danio rerio
Database: Gene Ontology annotations
Description: The developmental process pertaining to the initial formation of the heart from unspecified parts. This process begins with the specific processes that contribute to the appearance of the heart field and the arrival of cardiac neural crest to the heart region. The process ends when the structural rudiment is recognizable.
Identifier: GO:0060914
Parent terms: is a animal organ formation; part of heart morphogenesis
Child terms with annotated genes: heart field specification (4); cell migration involved in heart formation (6)
Aspect: biological process
Evidence codes: IGI genetic interaction; IMP mutant phenotype

Genes annotated directly (5):
- cdx4 (caudal type homeobox 4): acts upstream of or within, IGI with ZFIN:ZDB-GENO-080215-1, ZFIN:ZDB-MRPHLNO-060602-1 PMID:21466798; IMP PMID:21466798
- glrx2 (glutaredoxin 2): acts upstream of or within, IMP PMID:24944912
- mef2ca (myocyte enhancer factor 2ca): acts upstream of or within, IGI with ZFIN:ZDB-GENO-121116-9 PMID:22750409; IGI with ZFIN:ZDB-GENO-980202-931, ZFIN:ZDB-MRPHLNO-121031-1 PMID:22750409; IGI with ZFIN:ZDB-MRPHLNO-070730-5 PMID:22750409; IMP PMID:22750409
- mef2cb (myocyte enhancer factor 2cb): acts upstream of or within, IGI with ZFIN:ZDB-GENO-121116-9 PMID:22750409; IGI with ZFIN:ZDB-GENO-980202-931, ZFIN:ZDB-MRPHLNO-121031-1 PMID:22750409
- yap1 (Yes1 associated transcriptional regulator): involved in, IMP PMID:23494967

Further genes annotated to more specific terms (9):
- cemip2 (cell migration inducing hyaluronidase 2)
- fn1a (fibronectin 1a)
- hdac1 (histone deacetylase 1)
- isl2b (ISL LIM homeobox 2b)
- pdgfaa (platelet-derived growth factor alpha polypeptide a)
- pdgfra (platelet-derived growth factor receptor, alpha polypeptide)
- ripply3 (ripply transcriptional repressor 3)
- tdgf1 (teratocarcinoma-derived growth factor 1)
- vegfaa (vascular endothelial growth factor Aa)
